PMC3236216__F8
Homo sapiens, Harmonizome dataset PFOCR Pathway Figure Associations 2024

Distinct Peripheral Blood RNA Responses to Salmonella in Pigs Differing in Salmonella Shedding Levels: Intersection of IFNG, TLR and miRNA Pathways (Pathway Figure Optical Character Recognition, )

Study: PMC3236216
Link: https://pfocr.wikipathways.org/figures/PMC3236216__F8.html
Set type: pathway
Association: protein-pathway associations extracted from figures in published literature
Measurement: association by literature curation

Genes (56):
ABCA1 AIF1 ANKFY1 ATF3 ATG3 ATP6V1C1 CASP4 CCR5 CD14 CD86 CEBPB CEBPD CFD CTSS CYBB DSC2 ETS2 ETV6 FES GADD45A IFNG IL18 IL1RN IRF3 IRF9
IRS2 KLF5 LCP2 LGALS3 LMO2 LYZ MCL1 MPZL1 MX1 MYD88 NCF1 NCF4 NFKBIZ NR1H3 PICALM PTK2B PTPRJ RAB5C RAB6A RELA SDCBP SDHC SOCS3 SOD2 SPI1
TNFAIP6 TNFSF10 TNFSF13 TXNDC12 TXNRD1 VAV1
